Organism: Mus musculus
Source: Gene Ontology annotations
Aspect: molecular function
Evidence codes: IBA biological aspect of ancestor; IEA electronic annotation; ISO sequence orthology; ISS sequence or structural similarity; NAS non-traceable author statement

Genes annotated directly (3):
- Cds1 (CDP-diacylglycerol synthase 1): enables, IEA; ISO; ISS; IBA
- Cds2 (CDP-diacylglycerol synthase 2): enables, NAS PMID:16023307; IEA; ISS; IBA; 1 more
- Tamm41 (TAM41 mitochondrial translocator assembly and maintenance homolog): enables, IEA; ISS; IBA; ISO

GO term: phosphatidate cytidylyltransferase activity
Catalysis of the reaction: CTP + phosphatidate = diphosphate + CDP-diacylglycerol.
Identifier: GO:0004605
Synonyms: CDP-diacylglycerol synthase activity; CDP-diglyceride diphosphorylase activity; CDP-diglyceride pyrophosphorylase activity; CDP-diglyceride synthase activity
Parent terms: is a cytidylyltransferase activity
